GO term: SNARE complex assembly
Species: Candida albicans SC5314
Database: Gene Ontology annotations
Description: The aggregation, arrangement and bonding together of a set of components to form a SNARE complex, a protein complex involved in membrane fusion; a stable ternary complex consisting of a four-helix bundle, usually formed from one R-SNARE and three Q-SNAREs with an ionic layer sandwiched between hydrophobic layers.
Identifier: GO:0035493
Parent terms: is a protein-containing complex assembly; part of vesicle fusion
Aspect: biological process
Evidence codes: IBA biological aspect of ancestor

Genes annotated directly (1):
- CAALFM_CR04410WA (uncharacterized protein): involved in, IBA
